microRNA set: inositol 1,4,5-trisphosphate-sensitive calcium-release channel activity (GO:0005220)
Species: Homo sapiens
Database: miEAA, GO Annotations indirect mature

microRNAs (42):
hsa-miR-1226-3p, hsa-miR-128-3p, hsa-miR-15a-5p, hsa-miR-15b-5p, hsa-miR-16-5p, hsa-miR-187-3p, hsa-miR-1913, hsa-miR-195-5p, hsa-miR-19a-3p, hsa-miR-19b-3p, hsa-miR-204-5p, hsa-miR-211-5p, hsa-miR-23b-3p, hsa-miR-25-3p, hsa-miR-3163, hsa-miR-32-5p, hsa-miR-324-3p, hsa-miR-324-5p, hsa-miR-335-5p, hsa-miR-340-5p, hsa-miR-34b-3p, hsa-miR-34c-5p, hsa-miR-363-3p, hsa-miR-3667-3p, hsa-miR-367-3p,
hsa-miR-424-5p, hsa-miR-4328, hsa-miR-448, hsa-miR-449a, hsa-miR-4722-3p, hsa-miR-4793-5p, hsa-miR-4803, hsa-miR-494-3p, hsa-miR-6727-3p, hsa-miR-6734-3p, hsa-miR-6747-3p, hsa-miR-6752-3p, hsa-miR-877-3p, hsa-miR-92a-3p, hsa-miR-92b-3p, hsa-miR-935, hsa-miR-96-5p
